Organism: Mus musculus
Source: Enrichr library KOMP2 Mouse Phenotypes 2022
Set type: genes associated with a phenotype
Resource: https://www.mousephenotype.org/

Genes (11):
Ccdc122 Trip6 Dnal1 Prg2 Krt8 Fgfr1 Caskin1 Epc2 Ryr1 Cx3cl1 Fus

Set: Increased Respiratory Quotient (MP:0010378)
